Organism: Arabidopsis thaliana
Source: Gene Ontology annotations
Aspect: molecular function
Evidence codes: IBA biological aspect of ancestor

Genes annotated directly (3):
- ACO1: enables, IBA
- ACO2: enables, IBA
- ACO3 (aconitase 3): enables, IBA

GO term: iron-responsive element binding
Binding to an iron-responsive element, a regulatory sequence found in the 5'- and 3'-untranslated regions of mRNAs encoding many iron-binding proteins.
Identifier: GO:0030350
Synonyms: IRE binding
Parent terms: is a mRNA binding
